KLF1 (KLF transcription factor 1)
Homo sapiens, ChEA3 tissue library, retina

Content: genes co-expressed with the factor in samples of this tissue

Co-expressed genes (300):
BOD1P1, RP11-432M8.15, LSM1P2, OR2J4P, OR4Q1P, CALR3, CCT7P2, AC024082.3, LARP7P3, OR8L1P, RP13-619I2.2, PRPF38AP1, OR10G2, ARHGAP42P3, ANKRD34B, RP11-162I7.2, RP11-1058G23.1, RP11-275O18.1, RP11-574M7.2, RHAG, MTATP6P25, P2RY10, OOSP1, OR8G1, OR4K1,
IGHVII-31-1, BECN1P2, GARIN3, AC062016.2, SUMO1P1, KRTAP29-1, OR4D1, LL22NC03-23C6.12, GTF3AP6, AC092421.1, TMEM247, OR5B17, RP11-955H22.4, RP11-158I3.1, KIR2DP1, RP11-234B24.5, BCAS2P3, TP53TG3C, RP11-56P9.11, MRPL15P1, PRSS59P, OR52A4P, RP11-360K13.2, RP1-59B16.1, IGKV1D-43,
RP11-452D12.1, RPS4XP9, ZNF734P, AC104076.2, HNRNPA1P74, MED6P1, OR10G5P, GAPDHP34, OR52M2P, KIR2DS1, TXNP2, TRAV36DV7, OR4A4P, OR6C3, OR52J2P, OR52E7P, RP11-793L10.1, TRIM48, BPIFB6, HBBP1, MTND1P24, HSPA8P17, RPL23AP85, RP11-185H22.1, OR52R1,
TP53TG3E, OR5D17P, RP11-829H16.1, HMGB1P30, PTCD2P1, OR11H3P, ELL2P2, OR7E86P, IGKV2D-14, OR7G1, OR14J1, OR51S1, OR51F2, OR10Z1, RP11-962G15.2, CLUHP1, OR4R1P, RP11-134C1.1, RP11-463J7.3, KIR3DS1, OR4F7P, IGHVII-65-1, RP11-362I1.2, AC005255.5, RP13-643D4.1,
CH17-60O17.6, OR8K3, CDY15P, OR7E109P, TRAV22, OR5BJ1P, OR2AF1P, DEFA7P, RP11-61D1.2, OR5BL1P, OR7E4P, IGHVII-22-1, TRAV26-2, CDY1B, RP11-716D19.1, OR11K2P, OR6K4P, AC006326.3, OR4K14, ELOCP11, ELOCP16, RP11-313E19.1, RPL18AP17, OR56A3, TRBV5-1,
RP6-29D12.2, RP11-404F10.6, RP11-812E19.12, BCL9P1, TBL1YP1, TRAV11, UBQLN1P1, RP11-790I12.3, OR51F4P, OR11H1, OR2M5, OR1L3, AC063976.1, RP11-573M3.4, CYP2C44, AC018880.2, IGLV4-3, SERPINA7P1, RP1-202I21.3, IGHV7-40, AC016991.1, AHCYP3, USP9YP9, RP11-408E5.4, OR5T1,
RP11-696F10.1, IGHV3OR16-7, CYP4F34P, RP11-710N8.3, GS1-54N10.1, TSPY4, RP11-669M2.2, PDX1, RP11-683L23.6, RP11-322A17.3, MRPS33P4, RP11-113D19.9, CYP2AC1P, MTCO3P28, RBMY3AP, RP11-111A24.1, CDY18P, AC132479.4, VN1R31P, AC017019.1, CST2P1, RP13-177J6.1, RP13-177J6.2, RP11-22N12.2, RPL7AP13,
WBP1LP10, XXYAC-YM21GA2.1, RP11-104D21.1, RP11-344L13.1, OR2AM1P, RP11-154D9.1, OR8U8, C1QBPP1, RP11-134N8.2, RP11-384D10.1, RP11-424E7.5, OR6C71P, RAB9AP2, RP11-467N20.8, OR9G4, FAM170B, OR4A8, SIRPD, RP11-140K17.2, OR4A40P, RP11-25D10.1, RP11-810F22.1, ACTR3BP5, RP11-986E7.2, CTD-2647E9.1,
OFD1P11Y, RP11-323C15.1, RPL23P11, SAGE3P, HSD3BP2, IGKV3OR2-5, SLC4A1APP2, NDUFB4P3, OR5M10, OR8A1, CTB-161J7.2, AC006366.3, ELOCP17, RP11-44F14.4, RP11-331F4.1, RP11-597A11.3, AC092013.1, RBMY2EP, OR1A2, OR56A1, RPS29P24, ECM1P2, TRAJ56, RP11-75N20.2, OR52X1P,
FDPSP6, LCE1C, OR8D1, SLC25A15P1, OR5M11, TRGV3, GPRC6A, RP11-776A13.2, RP11-90K18.1, CTD-3051L14.13, OR7G2, RP11-1060J15.5, FRG2GP, RBMY2KP, RP11-993B23.1, UGT2B27P, KRTAP13-6P, RP11-45D17.1, ABC13-48559800H2.2, ACTR3BP6, CH17-60O17.4, IGHV3-75, OR5T3, RP11-157F24.1, RP11-417P24.1,
RPL31P53, TRAV1-1, SMIM23, OR10J7P, RP11-25J3.2, KIR2DS3, GAPDHP50, OR8G7P, AC131056.6, CCER1, RP11-170L3.6, USP17L5, KB-1582A10.2, RP11-76E17.1, OR51C1, REREP2Y, AC068042.1, AC104843.4, ATP5MGP7, CTD-3107M8.1, AC010154.2, ACTR3BP2, OR4A44P, BNIP3P6, OR5D16,
OR4A42P, TRAJ55, ZNF736P5Y, FAM177B, RBM22P13, RP11-476J6.1, RP1-152L7.9, RP11-618I10.4, SNX19P1, OR52B4, FAM197Y6, GIMAP7, CMA1, MTND4P13, RP11-35N6.6, OR5M13P, RP11-185O21.1, TRAJ59, ANGPT2, ALOX15P2, RP11-274E7.1, CTC-360J11.7, RP11-228G3.1, OR52N1, MTND2P2
